# USP47

Organism: Homo sapiens
Source: miEAA, NPInter mature

microRNAs (86):
- hsa-miR-101-3p
- hsa-miR-106a-3p
- hsa-miR-106b-3p
- hsa-miR-1193
- hsa-miR-1236-3p
- hsa-miR-1249-3p
- hsa-miR-1279
- hsa-miR-129-2-3p
- hsa-miR-1298-5p
- hsa-miR-130a-3p
- hsa-miR-130b-3p
- hsa-miR-134-5p
- hsa-miR-138-2-3p
- hsa-miR-144-3p
- hsa-miR-153-3p
- hsa-miR-188-3p
- hsa-miR-19a-3p
- hsa-miR-19b-1-5p
- hsa-miR-19b-2-5p
- hsa-miR-200b-3p
- hsa-miR-200c-3p
- hsa-miR-204-5p
- hsa-miR-20b-3p
- hsa-miR-211-5p
- hsa-miR-2116-3p
- hsa-miR-216b-5p
- hsa-miR-219a-2-3p
- hsa-miR-25-3p
- hsa-miR-26b-3p
- hsa-miR-29a-3p
- hsa-miR-301a-3p
- hsa-miR-301b-3p
- hsa-miR-302a-3p
- hsa-miR-302b-3p
- hsa-miR-302d-3p
- hsa-miR-302e
- hsa-miR-3064-3p
- hsa-miR-3118
- hsa-miR-3180-3p
- hsa-miR-3187-3p
- hsa-miR-32-3p
- hsa-miR-335-3p
- hsa-miR-363-3p
- hsa-miR-3666
- hsa-miR-367-3p
- hsa-miR-369-3p
- hsa-miR-372-3p
- hsa-miR-373-3p
- hsa-miR-374a-3p
- hsa-miR-374b-3p
- hsa-miR-374c-5p
- hsa-miR-377-3p
- hsa-miR-409-3p
- hsa-miR-4276
- hsa-miR-429
- hsa-miR-4295
- hsa-miR-433-3p
- hsa-miR-4458
- hsa-miR-4500
- hsa-miR-450b-3p
- hsa-miR-454-3p
- hsa-miR-505-3p
- hsa-miR-507
- hsa-miR-519d-3p
- hsa-miR-520a-5p
- hsa-miR-520b-3p
- hsa-miR-520c-3p
- hsa-miR-520d-5p
- hsa-miR-520e-3p
- hsa-miR-525-3p
- hsa-miR-526b-3p
- hsa-miR-557
- hsa-miR-582-3p
- hsa-miR-592
- hsa-miR-603
- hsa-miR-625-3p
- hsa-miR-638
- hsa-miR-655-3p
- hsa-miR-663b
- hsa-miR-664a-3p
- hsa-miR-6866-3p
- hsa-miR-767-3p
- hsa-miR-92a-1-5p
- hsa-miR-92b-3p
- hsa-miR-93-3p
- hsa-miR-98-5p
